Organism: Homo sapiens
Source: Harmonizome dataset Pathway Commons Protein-Protein Interactions
Set type: interacting protein
Association: protein-protein associations from low-throughput or high-throughput protein-protein interaction data
Measurement: association by data aggregation

Genes (95):
NUMBL, EIF2B2, UBC, KPNB1, FKBP5, EIF2B4, RANBP9, PRP4K, CSNK2A2, SNRPB, RBFA, LYAR, DYNLL1, BCLAF1, TRA2B, RNPS1, SUMO1, MLLT3, SETD1A, USP9X, PRMT1, PABPC4, NRF1, CWC22, EPB41L1,
LARP1, LBR, SCML1, PRMT5, ATXN1, NEDD8, CADM1, DKC1, YWHAH, RBBP6, NAF1, TNPO3, TP53, AP3D1, CLNS1A, ENY2, ATXN1L, WDR26, AP3M1, NUMA1, WDR77, HNRNPC, CSNK2A1, SCOC, GID8,
PIP4K2C, YWHAQ, SAP18, SRRM1, TAF2, CWC27, LRRC1, DHX15, YWHAG, AP3B1, EPB41L2, EPB41L3, CSNK2B, SCRIB, CLK3, YWHAB, SRSF7, BMI1, ZRANB2, YWHAE, AP3S1, PLA2G12A, TRA2A, ATAD3A, THRAP3,
PIP4K2B, HSPA12A, ACIN1, PABPC1, APH1A, VANGL1, ZC3H18, USP7, KANK1, DCAF1, SRRM2, PIP4K2A, PNN, RPS15, KPNA1, DDB1, TERF2, C1orf35, PSME3, DPY30

Gene set: GPATCH8
G patch domain containing 8. The protein encoded by this gene contains an RNA-processing domain, a zinc finger domain, a lysine-rich region and a serine-rich region. A mutation in the serine-rich region of the protein is thought to be associated with hyperuricemia (PMID: 21594610). Alternative splicing results in multiple transcript variants encoding different isoforms. [provided by RefSeq, Feb 2015] (NCBI Entrez Gene Database, 23131)
Link: http://www.ncbi.nlm.nih.gov/gene/23131
